# Glanzmann thrombasthenia 1

Organism: Xenopus laevis
Source: Alliance of Genome Resources disease annotations
Evidence codes: IEA electronic annotation

A blood coagulation disease characterized by autosomal recessive inheritance of failure of platelet aggregation and absent or diminished clot retraction that has material basis in mutation in the ITGA2B or ITGB3 genes on chromosome 17q21.32.

Associated genes (4):
- itga2.L (integrin subunit alpha 2 L homeolog): implicated via orthology, IEA based on ITGA2 (Hsa)
- itga2b.2.L (integrin, alpha 2b (platelet glycoprotein IIb of IIb/IIIa complex, antigen CD41), gene 2 L homeolog): implicated via orthology, IEA based on ITGA2B (Hsa)
- itga2b.S (integrin subunit alpha 2b S homeolog): implicated via orthology, IEA based on ITGA2B (Hsa)
- itgb3.L (integrin subunit beta 3 L homeolog): implicated via orthology, IEA based on ITGB3 (Hsa)

Identifier: DOID:2219
Synonyms: BDPLT2; deficiency of GP 2b 3a complex; Glanzmann's thrombasthenia; Glanzmann thrombasthenia; Glanzmann Thrombasthenia, Type A; Glycoprotein Complex IIb IIIa, Deficiency Of
Parent terms: is a blood platelet disease; is a Inherited Blood Coagulation Disease
